GO term: carbon-nitrogen ligase activity, with glutamine as amido-N-donor
Species: Arabidopsis thaliana
Database: Gene Ontology annotations
Description: Catalysis of the transfer of the amide nitrogen of glutamine to a substrate. Usually composed of two subunits or domains, one that first hydrolyzes glutamine, and then transfers the resulting ammonia to the second subunit (or domain), where it acts as a source of nitrogen.
Identifier: GO:0016884
Parent terms: is a ligase activity, forming carbon-nitrogen bonds
Child terms with annotated genes: GMP synthase (glutamine-hydrolyzing) activity (2); NAD+ synthase (glutamine-hydrolyzing) activity (1); asparagine synthase (glutamine-hydrolyzing) activity (3); carbamoyl-phosphate synthase (glutamine-hydrolyzing) activity (3); phosphoribosylformylglycinamidine synthase activity (1); glutaminyl-tRNA synthase (glutamine-hydrolyzing) activity (3)
Aspect: molecular function
Evidence codes: IEA electronic annotation

Genes annotated directly (1):
- GATB (GLU-ADT subunit B): enables, IEA

Further genes annotated to more specific terms (12):
PYRB, ASN2, CARA, CARB, AT1G70570, ASN3, PUR4, AT5G07360, AT1G55090, AT1G63660, AT3G25660, ASN1
